Nelf-E (Negative elongation factor E)
Drosophila melanogaster, ChIP-Atlas target genes

Method: ChIP-seq peaks within 1 kb of the transcription start site, averaged over public experiments; at most 1,000 genes are listed

Genes ranked by mean peak score (1000):
sdt, CG10962, FER, Pde11, kek5, CG6006, bnl, bab2, dlp, RecQ5, yuri, sick, kek1, rgn, CG7991, bbg, mgl, CG11050, Pits, nrv1, IP3K1, Itpr, Gdh, Toll-7, Mob2,
smash, CG12290, CG34347, Mnr, spri, mtgo, betaTub60D, edl, CG9932, Gli, pxb, Gdap2, CG31145, ps, rho, CG7920, Cipc, shot, Rgl, CG31038, RhoL, Atpalpha, Lrr47, Fatp1, ct,
CenG1A, Elp6, Dic1, Indy, Dscam1, pyd, blow, Esyt2, Cftr, CG7149, CG4267, CG8034, caps, wgn, Svil, CLIP-190, Best1, Lrch, Mettl3, KrT95D, Moe, Gmap, CG13917, CG8468, Psc,
jing, spz, cv-2, CG42663, glec, cpo, pnt, mam, LanB2, Dif, nclb, CG30016, CG30015, raw, Nost, Wdr62, tapas, dnc, InR, kuz, B4, Eip75B, CG5455, rols, Cyp4e2,
CG9436, Mec2, SCaMC, Sema5c, blot, Pde8, p38b, CG9008, aralar1, Sesn, CG46429, Reg-5, ush, zfh1, tei, Ten-m, CG17646, Pino, Inx2, CG8547, Vps33B, Fur1, CG9896, Fkbp14, Hex-A,
CG30089, Ptp10D, Tob, oaf, Slh, CG32982, CG13631, Pgant9, Tep4, CG15365, rut, pk, SPoCk, miple2, AdamTS-A, CG6891, CCKLR-17D3, CG11788, CG10444, Rsbp15, CG4860, pdm3, Hil, CG9945, CG31729,
Ntan1, EcR, Eip63E, RhoGAP18B, Mrp4, CG6126, CG31287, CG14253, CG12828, klar, lola, heca, Tollo, DIP-epsilon, CG13982, Mmp1, shn, CG1628, E23, Hers, scyl, Ubi-p63E, Sc2, CG9743, CG42788,
p, CG8036, CG6959, pdgy, Chd64, Adss, MESR3, sgl, CG46306, CG13004, rgr, Lnpk, Unc-115a, Myo61F, CG31223, Nuak, mub, Tis11, Nrt, Atet, GstE12, Oat, IntS6, Rtel1, Ip6k,
robo2, ttk, sog, PGRP-LF, cib, Ser, Sf3a1, Irc, fru, Tsp42Ef, cnc, scf, out, Nedd4, ftz-f1, CG14629, chk, CG45092, Ugt302C1, Tet, fz2, Tpi, emc, ImpL2, CG46460,
CG4733, Sfp26Ad, Gpdh1, trol, CG2865, alpha-Est10, LpR2, tai, Swip-1, EMC5, Spn27A, CG34310, Men, SNF4Agamma, chn, PAN3, cno, CG32486, Ncc69, Eip78C, wnd, Socs36E, CG17681, CG4629, MP1,
rdx, Pepck1, CG45087, Tgi, Wnt5, CG43736, CG14434, comm2, pkaap, crp, fng, Mekk1, GEFmeso, CG42697, cora, CHKov1, Adgf-A2, Adgf-A, Cyp309a1, RapGAP1, ome, mfas, Imp, Galphao, CG12895,
fz, osp, srp, ctp, cic, CG3036, lbk, CG10731, peb, tara, CG46385, NK7.1, Rm62, pyr, Piezo, Acbp1, Itgbn, CG42238, Mocs1, CG6310, brk, Glut4EF, stx, ras, nkd,
aus, Arc1, Meltrin, CG46467, prage, AcCoAS, CG3164, MED19, CG7430, Vti1b, Vha100-2, Myo31DF, CG6094, Nepl20, Nepl19, Prosap, cbt, for, Hexo2, Pdcd4, Cyp6a9, Cyp6a20, kraken, CG4291, Dyrk2,
Sdb, LRP1, CG14757, ena, Tpst, CG46311, Pdk1, Baldspot, Ziz, Obp28a, Cdc14, CG15097, CG15082, luna, ec, msi, ast, S, ORY, CG10348, Ets21C, Pvr, Gbs-70E, LanB1, CG9281,
CG15601, Idgf6, CG6847, mld, zip, CG2224, CDase, M7BP, l(1)G0320, RpS28b, aop, plum, CG8306, Eip74EF, spirit, CG12065, chrb, kst, RpS28a, Mgat2, Drsl6, Axn, Bsg, dally, GstT3,
drn, CG31743, CG42674, uzip, wake, scrib, Oatp74D, CG6333, Echs1, sns, GLS, Doa, yem, Ctl2, Drsl1, sra, Bin1, by, cu, trio, cerv, CG7872, Exn, Ae2, Inos,
Mes2, lama, CG46456, CG15211, Msp300, CG32679, CG17841, Cam, Btk, MFS10, Irk1, CG3625, cher, CG1092, CG46310, fray, CG7694, CG7458, Rcd2, CG1544, Ppa, Samuel, Mical, CG3909, Sfxn1-3,
MED25, Hs6st, aos, CG12730, Su(z)2, fbp, Gale, ACOX1, ph-p, alpha-Est1, CG10512, aqz, hdly, SLC5A11, CG8419, CG30046, unc-5, Strica, Thor, Orp8, Dys, spict, CG5776, SpdS, Calr,
CG5541, ken, Men-b, CG6051, Hr3, CG46321, Sam-S, jar, hppy, Tep2, raskol, fra, ex, Mondo, RhoGAP16F, pyx, CG33229, kibra, CG5707, kay, crc, Vha68-2, CG7460, GstS1, Sik3,
tna, nmo, Pop4, mesh, Frl, CG13484, CG5835, TfIIA-S, Pli, Gip, CG8173, CG33090, Orct, Npc2a, Got2, Cul5, Bicra, CG45263, CG42855, mfr, Tsp66E, CG6287, RpL7-like, JhI-21, CG34164,
Syp, Pvf2, mfrn, Gp93, Jupiter, Paics, udd, Cul4, Fatp3, ko, NFAT, Obp18a, drongo, Gadd45, IP3K2, Tsp42El, mbc, Nup98-96, CG14982, CG10863, CG17896, inaE, Idh, CG15399, CG31789,
CG10413, sut1, slv, fax, Serinc, ptc, CG14450, CG11367, CG14710, rhea, MYPT-75D, TM4SF, CG30195, CG2852, CG10565, scramb2, Sk2, CG34417, ph-d, Tl, Uba1, wun, Idgf3, vari, GC,
CG13928, Septin1, gpp, Dmtn, Hsp70Ba, glob1, GlcT, CG2921, CG9328, dve, brwl, Wdr92, Prestin, Df31, msn, RpL8, qm, Srp19, firl, cindr, Nup93-1, Clic, dl, smp-30, jvl,
foxo, be, Sarm, alpha-Est9, coro, sqz, Dh44-R2, Pax, CG6785, CG6770, PRL-1, CG46309, CG1146, Fas3, bun, sty, lilli, NTPase, E(spl)m3-HLH, GstT4, CG34305, CG14642, RhoU, Naxe, fok,
trbl, Lsd-2, Pkn, MRP, CG42354, CG42353, Cdep, CG1607, mRpS6, Cip4, CG9171, gce, cdm, twz, pigs, mor, Hel89B, Past1, siz, upd2, CrebA, Ald1, pico, alpha-Man-IIb, spin,
Kdm2, vimar, CG30156, CG17002, CG10581, EMC7, CG8399, crol, CG8026, CG45085, Pect, CG16972, CG31522, Abcd3, olf186-M, nAChRbeta3, Spp, CG17778, Kr-h1, Drat, Pdp1, CG10433, RhoGAP71E, CG7656, cv-d,
E(spl)mbeta-HLH, Pde6, CG5004, CG17292, CG2162, puc, Fhos, chinmo, CG9416, CG31637, numb, Ccdc85, CtsL1, Lasp, Dab, CG43954, IFT46, AOX1, JMJD7, CG10738, whd, CG9399, egl, CG13560, Sugb,
LanA, Nt5b, Ac76E, Sms, INPP5E, rau, Traf4, Tlk, Rgk1, px, sli, Gss2, Gss1, PNPase, Gprk2, Myd88, cv-c, Lac, NSD, CG43658, BOD1, CG5254, wit, Act5C, Rala,
kdn, nebu, cact, mthl1, SNRPG, Leash, CG14696, mim, CheB42c, Hr39, CG31626, l(1)G0196, Glyp, CG33080, Plp, Mef2, MFS14, sgg, bin3, Cyp9c1, CG32369, Fpps, CG7745, Ctns, eg,
GstD1, AGBE, Scsalpha2, ced-6, Diedel, CG2310, CG1850, 18w, tun, mRpS14, Naa15-16, CG32533, CG12541, sba, CG31141, hry, arr, Lmpt, CG13117, EndoA, CG14292, Mkp3, snRNP-U1-C, gukh, CG46339,
CG5151, gry, CG32276, Cyp6a2, shep, Nhe3, CG13970, NetA, how, a, Fas2, pes, Bcat, fus, mbl, olf413, Ak1, p130CAS, E2f1, Pvf3, Treh, pum, CG42673, Pdrg1, Pal1,
alphaTub84B, Tailor, Spt-I, GLaz, CG3961, cue, Psa, cwo, klu, mnd, bves, Stt3A, ATPsynC, Fim, beta-Man, Cyt-b5, sdk, wun2, CG12643, Myc, chb, Unc-76, CG8180, CG16903, CG32813,
hwt, stg, CG45544, CG5445, Duox, CG42340, CG3918, Jheh1, speck, Usp47, DnaJ-1, Abl, RpL26, CG3902, Samtor, CG31710, Tapdelta, Pez, Cpr, ifc, bol, rost, KP78b, KP78a, Rchy1,
su(w[a]), CG32264, Grip, boca, Vps13, Rpe, Rbfox1, gro, CG1927, CG11815, RhoGEF3, Vinc, CG7272, ZnT63C, CG14968, CG13868, CG33144, Efa6, ergic53, CG6154, CG15822, noc, brat, Tina-1, form3,
wuho, Top3beta, Dhit, Jheh2, Dpit47, Adf1, l(3)neo38, Prx2, CG15093, CG42524, flfl, Diap1, apt, CG7720, PCB, sea, Cad87A, CG31211, srw, CG1316, CG11583, Taf8, Mvb12, Pld, omd,
fabp, CG10165, CG17544, mamo, Fili, CG6966, Spn42Da, CG7900, L2HGDH, CG10431, Snoo, Ace, hang, AnxB11, tefu, Hsc70-4, wdp, CG14411, CG14408, CG11686, Glo1, axo, CycH, CG31523, CG42327,
CG3655, CG4199, RhoGAP93B, CG7156, 14-3-3epsilon, par-1, Gclm, CG17625, kmr, CG32243, CG11357, Timp, neur, fog, CG7737, RpL30, CG11791, Hsp70Ab, Hsp70Aa, TAF1B, Invadolysin, Rtca, Cyt-b5-r, CG17928, Fmo-2,
CG3638, N, dap, Ttc7, Ppcs, svr, Hsp70Bb, Pcif1, Cortactin, AnxB9, Dad, Prosbeta7, jumu, CG32473, tou, shg, cpa, l(1)G0469, Prp16, mol, CG42394, Pka-R2, CG12128, Syx1A, Lpin,
CG18545, Sdc, Sara, Dll, Ugt35A1, GILT1, CG34370, et, gem, CG46319, Cerk, Ugt49B1, pst, Sec63, wds, CG13760, JhI-26, CG30324, CG30099, Hydr2, Tctp, SdhC, Stat92E, SKIP, lawc,
Trf2, Gyc76C, CG42637, CG13375, MFS3, FASN1, Adsl, Pgk, Bacc, CG46412, CG33267, mRpL55, cdi, ATPsynD, CG13252, Spn88Ea, Sec61alpha, Daxx, GlcAT-S, Su(var)2-HP2, Sec61beta, betaTub56D, Pdi, CG7744, PRAS40
